Set: pits
Species: Homo sapiens
Database: Harmonizome dataset GeneRIF Biological Term Annotations
Set type: biological term
Association: gene-biological term associations from literature-supported statements describing functions of genes
Measurement: association by literature curation

Genes (38):
TFRC IQSEC1 IGF1R TEK ATAT1 TNF SELE HIP1 EGFR FGF7 SIX1 TNFSF11 IRF6 FGFR2 ANGPT1 CD46 ARF5 CLTC LDLR FGF10 CLTA MUC1 FNBP1 MEGF10 RBSN
CD4 EIF3A TNFSF14 GRB2 SELP CLTB DAB2 PCSK9 CBL OCRL IL1B OPRL1 GAK
